Organism: Homo sapiens
Source: Alliance of Genome Resources disease annotations
Evidence codes: IAGP association of genotype and phenotype

Associated genes (1):
- PTCD3 (pentatricopeptide repeat domain 3): implicated, IAGP

Disease: combined oxidative phosphorylation deficiency 51
A combined oxidative phosphorylation deficiency that has material basis in homozygous or compound heterozygous mutation in the PTCD3 gene on chromosome 2p11.2.
Identifier: DOID:0112137
Synonyms: COXPD51; PTCD3-RELATED CONDITION
Parent terms: is a autosomal recessive disease; is a combined oxidative phosphorylation deficiency
